Organism: Rattus norvegicus
Source: miEAA, GO Annotations indirect mature

microRNAs (1):
rno-miR-1-3p

microRNA set: angiotensin-mediated vasodilation involved in regulation of systemic arterial blood pressure (GO:0002033)
